# CPVL

Organism: Homo sapiens
Source: Harmonizome dataset Pathway Commons Protein-Protein Interactions
Set type: interacting protein
Association: protein-protein associations from low-throughput or high-throughput protein-protein interaction data
Measurement: association by data aggregation

carboxypeptidase, vitellogenic-like. The protein encoded by this gene is a carboxypeptidase and bears strong sequence similarity to serine carboxypeptidases. Carboxypeptidases are a large class of proteases that act to cleave a single amino acid from the carboxy termini of proteins or peptides. The exact function of this protein, however, has not been determined. At least two alternatively spliced transcripts which encode the same protein have been observed. [provided by RefSeq, Jul 2008] (NCBI Entrez Gene Database, 54504)

Genes (167):
AFDN, ALDH18A1, AMOT, AMOTL1, AMOTL2, ANAPC1, ANAPC5, ANXA1, ASB10, AZGP1, C1orf35, CCDC85B, CCDC85C, CCP110, CDC20, CDKN1A, CEP192, CEP57, CEP72, CEP85, CGN, CNTROB, CPAP, CSNK2A1, CSNK2B,
CSPP1, CSTA, CTNNB1, CTNNBIP1, CTSD, CUL7, CYLD, DCAF7, DDB1, DNAJA3, DOCK7, DVL1, DVL2, DVL3, ECPAS, EIF4ENIF1, ENTR1, ERP44, FASN, FBXL16, FBXO6, FUBP3, G3BP1, GDI2, GGCT,
GIGYF1, GRIP1, HSPA4, HSPA4L, HSPH1, HYOU1, JCAD, KCMF1, KIAA1549, KIAA1671, LATS1, LATS2, LETM1, LIMD1, LIN7C, LNX2, LONP1, LRCH2, LZTS2, MAGI1, MAP3K3, MCM7, MCMBP, MIPOL1, MOB1A,
MPDZ, MPHOSPH9, NCKAP5L, NF2, NIN, NINL, NME7, NOTCH1, NOTCH2, NRBF2, OFD1, PA2G4, PAK4, PALS1, PARD3, PATJ, PCBP1, PDZD11, PGK1, PHLDB2, PKP4, PLEKHA1, PLEKHA5, PLEKHA7, PLEKHG1,
PLOD1, PLRG1, PNMA2, PPP1CA, PPP1CB, PPP1CC, PPP1R10, PPP1R13B, PPP1R2, PPP2R1A, PPP2R2A, PPP3CB, PRICKLE1, PRICKLE3, PTPN13, PTPN14, RADIL, RAPGEF2, RAPGEF6, RASSF10, RASSF7, RASSF8, RASSF9, RBBP4, RBM15,
RCN2, S100A14, S100A7, SERPINB3, SIPA1L1, SIPA1L2, SIPA1L3, SKP1, SKP2, SMR3B, SORBS1, SPICE1, SPRR2E, SRRM2, SSX2IP, STK3, STK4, STUB1, STXBP4, TBK1, TBKBP1, TCHP, TEAD3, TJP1, TJP2,
TNRC6B, TP53BP2, TUBB2A, TUBB6, UBC, ULK1, USP54, USP9X, UTRN, VANGL1, WBP2, YAP1, YWHAB, YWHAE, YWHAG, YWHAH, YWHAQ

Link: http://www.ncbi.nlm.nih.gov/gene/54504
